Organism: Danio rerio
Source: Gene Ontology annotations
Aspect: biological process
Evidence codes: IBA biological aspect of ancestor; IEA electronic annotation; ISS sequence or structural similarity

Genes annotated directly (2):
- gyg2 (glycogenin 2): involved in, IBA; IEA
- ppp1r3cb (protein phosphatase 1, regulatory subunit 3Cb): involved in, ISS

Genes annotated directly: involved in, IEA (9):
- ppp1r3ca (protein phosphatase 1, regulatory subunit 3Ca)
- gys2
- ugp2b (UDP-glucose pyrophosphorylase 2b)
- gbe1a (1,4-alpha-glucan branching enzyme 1a)
- epm2a (EPM2A glucan phosphatase, laforin)
- agla (amylo-alpha-1,6-glucosidase and 4-alpha-glucanotransferase a)
- gbe1b (1,4-alpha-glucan branching enzyme 1b)
- ugp2a (UDP-glucose pyrophosphorylase 2a)
- aglb (amylo-alpha-1,6-glucosidase and 4-alpha-glucanotransferase b)

GO term: glycogen biosynthetic process
The chemical reactions and pathways resulting in the formation of glycogen, a polydisperse, highly branched glucan composed of chains of D-glucose residues.
Identifier: GO:0005978
Synonyms: glycogen anabolism; glycogen biosynthesis; glycogen formation; glycogen synthesis
Parent terms: is a glycogen metabolic process; is a glucan biosynthetic process
